Urea Cycle R-HSA-70635
Homo sapiens, Enrichr library Reactome 2022

Set type: genes taking part in a curated pathway
Resource: https://reactome.org/download-data

Genes (10):
NMRAL1 TINAGL1 CYP21A2 ARG2 NAGS ASS1 OTC SLC25A2 SLC25A15 ASL
